Relations of Homo sapiens NFE4 in curated interaction databases, through Pathway Commons

NFE4 interacts with CLNS1A (IntAct/DIP/BioGRID) [PMID 19234465, 22689669]; HDAC1 (BioGRID/HPRD) [PMID 15273251]; KAT2B (BioGRID/HPRD) [PMID 15273251]; NCL (IntAct/DIP/BioGRID) [PMID 19234465, 22689669]; PRMT5 (IntAct/DIP/BioGRID) [PMID 19234465, 22689669]; TFCP2 (BioGRID/HPRD) [PMID 11003662, 16263792]; WDR5 (BioGRID) [PMID 22689669].